# Increased B Cell Apoptosis MP:0008782

Organism: Mus musculus
Source: Enrichr library MGI Mammalian Phenotype Level 4 2024
Set type: genes associated with a phenotype
Resource: http://www.informatics.jax.org/

Genes (23):
- Myc (Myc proto-oncogene, bHLH transcription factor)
- Smad7 (SMAD family member 7)
- IGHA1
- Ets1 (Ets proto-oncogene 1, transcription factor)
- Faim (Fas apoptotic inhibitory molecule)
- Spib (Spi-B transcription factor (Spi-1/PU.1 related))
- Cxcl12 (C-X-C motif chemokine ligand 12)
- Stat6 (signal transducer and activator of transcription 6)
- THUMPD3-AS1
- Pou2af1 (POU domain, class 2, associating factor 1)
- Fam72a (family with sequence similarity 72, member A)
- Plcg2 (phospholipase C, gamma 2)
- Parp14 (poly (ADP-ribose) polymerase family, member 14)
- Cd22 (CD22 antigen)
- Syk (spleen tyrosine kinase)
- Prkcd (protein kinase C, delta)
- Peli1 (pellino 1)
- Bcl2 (B cell leukemia/lymphoma 2)
- Micu1 (mitochondrial calcium uptake 1)
- Sh3bp2 (SH3-domain binding protein 2)
- Tlr2 (toll-like receptor 2)
- Blnk (B cell linker)
- Sfn (stratifin)
